Set: inner mitochondrial membrane organization
Species: Homo sapiens
Database: Harmonizome dataset GO Biological Process Annotations
Description: A process that is carried out at the cellular level which results in the assembly, arrangement of constituent parts, or disassembly of the mitochondrial inner membrane. (Gene Ontology, GO_0007007)
Link: http://amigo.geneontology.org/amigo/term/GO:0007007
Set type: biological process
Association: gene-biological process associations from curated gene annotations
Measurement: association by literature curation

Genes (11):
- TAFAZZIN (tafazzin, phospholipid-lysophospholipid transacylase)
- OMA1 (OMA1 zinc metallopeptidase)
- CHCHD3 (coiled-coil-helix-coiled-coil-helix domain containing 3)
- TIMM22 (translocase of inner mitochondrial membrane 22)
- LETM1 (leucine zipper and EF-hand containing transmembrane protein 1)
- AFG3L2 (AFG3 like matrix AAA peptidase subunit 2)
- CHCHD6 (coiled-coil-helix-coiled-coil-helix domain containing 6)
- OPA1 (OPA1 mitochondrial dynamin like GTPase)
- TIMM10 (translocase of inner mitochondrial membrane 10)
- TIMM9 (translocase of inner mitochondrial membrane 9)
- NDUFA13 (NADH:ubiquinone oxidoreductase subunit A13)
